Organism: Homo sapiens
Source: ChEA3 tissue library, urinary
Content: genes co-expressed with the factor in samples of this tissue

Co-expressed genes (300):
SWAP70, BICRAL, ELF1, MAST4, PRKCH, MTUS1, RLIMP1, TCP11L2, VWA8, ETV6, CBLB, RNF111, PIK3CG, RP11-393I2.2, ATXN7L1, AMPD3, LNPEP, RBL2, ZNF407, ZCCHC2, RP11-274B21.1, SATB1, UVRAG, NFAT5, MAP3K5,
RP1-37M3.8, MARF1, TLR4, EIF4E3, SOS2, RAB11FIP1P1, RP11-332O19.2, RNF38, PDE4D, DOCK9, KLF3, ARFGEF1, FBXO38, HBP1, PIK3R1, KIT, CNOT6L, KMT2E, AKAP13, DOCK8, TET2, KMT2C, CCSER2, KDM4C, PRDM2,
TNRC6B, HERC1, EP300, NCOA2, FEM1C, DENND4A, VPS13D, SYNRG, SPG11, BRD10, ELK4, AHR, SHOC1, MLLT10, ARAP2, TUT7, GAREM1, CENPUP2, SLC12A6, TRANK1, FLT1, IRF2, USF3, HIVEP2, ATOSA,
IKZF2, SASH1, EOGT, BMPR2, NHSL2, CTNND1, VCPIP1, GPR18, CYLD, TRAF6, DGKH, NOD1, RFX7, DDX3P1, ZNF808, KARS1P1, TACC1, CARD6, RPL9P30, NFATC2, AKAP11, ICA1, FRYL, PNRC1, FRY,
INO80D, ERN1, BLTP1, IL16, KLHL3, NDUFS5P1, VPS13C, AP004289.2, PTPRE, SORL1, CLEC2D, USP31, MAML3, RPL18P10, RP11-82O19.2, ARHGEF6, PDE7B, FOXP1, PARP8, REL, LPAR6, BRWD1P3, KIF16B, TRIM38, RABGAP1L,
ARHGAP32, PRDM1, RELCH, CD96, ARHGAP18, RP11-56B16.1, ITSN2, SYT17, SLC38A2, ADAM28, CEMIP2, FAM13A, TSHZ2, RP11-354B3.1, SERINC5, GIT2, TMEM154, KDM7A, MBNL2, JMJD1C, MYCBP2, JAK2, LRRTM2, MARK3P1, DGKA,
DAPP1, WDR7, TEP1, RP11-56B16.2, MBNL1, FOXN3, LPP, CHP1, BRAF, AFF4, HSPE1P11, IRAG2, RESF1, RP11-420A21.1, CHD9, KRTAP5-3, RP11-255H23.2, ASH1L, BRWD3, MBP, CDC42SE2, TIPE3, RC3H1, RORA, PCMTD1,
ARID1B, GIMAP4, SP100, RP11-177N22.2, RPS20P31, FBXL17, ZFC3H1, NIPAL2, SERPINB9, ABLIM1, IGIP, AC003989.4, CAST, CSGALNACT1, RIPOR2, WDFY3, CYTIP, RP11-32A1.2, RGS17P1, SAMD12, ZNF836, LNX2, SUSD6, CERT1, ATP8B1,
PHF11, STAT5A, ATF7IP, ADGRF5, CDCA4P1, NANOGP4, GCSAML, BNIP3P40, ARID2, CHD2, TNKS2, TOX3, LYST, GIMAP2, UBR2, PIAS1, RP11-507K12.1, ZNF160, RAB8B, IKZF1, AP000769.1, YPEL2, LY75, RP11-115C21.4, MTCO1P11,
RP11-123C21.3, BNIP3P25, FCHSD2, SH3D19, UTY, SECISBP2L, SEC24B, LONP2, ELMO1, ST3GAL5, AAK1, PLXNA2, CTD-2024I7.1, STX6, RPS12P26, SPARCL1, EPS8, TGFBR2, SMARCA2, CTD-2218K11.3, BMP2KL, MKLN1, ANKRD50, ADAD1P2, OMG,
PTPRB, DIAPH2, TC2N, SSH2, PIK3IP1, JAML, NCOA3, RP11-188C12.2, DNMBP, RP1-95L4.2, RP11-2A1.1, PDE4B, LCP2, VWA5A, PTPRC, USP34, CAP2P1, BNIP3P26, RP11-22B10.3, ARHGDIB, ARAP3, INPP5D, LRRFIP1, UBR1, RP11-391L3.5,
TMC7, RNF19A, RP11-351O1.4, TULP4, ZNF800, CREBRF, MCTP2, PRKACB, SRPX2, DNAAF9, COG3, ZNF626, USP15, PURA, CCDC186, HECA, UBE2FP2, MINDY2, SLC14A1, PPFIBP2, SETX, TP53INP1, HIVEP1, PIK3R5, LHFPL2

Transcription factor: FOXO1 (forkhead box O1)
